Organism: Homo sapiens
Source: Enrichr library PhenGenI Association 2021
Set type: genes mapped to variants associated with a trait
Resource: https://www.ncbi.nlm.nih.gov/gap/phegeni

Genes (57):
ADGRL3 AGL ARHGAP20 ASCC3 CACNA2D1 CICP18 CWC22 CYCSP42 CYRIA DAOA DLEC1 DNAAF2 DNAAF4 DNAAF4-CCPG1 DPRXP7 DUSP22 EBF1 FAR2 FLJ33581 GALNT10 GALNT2 GAPDHP53 GBP3 GLRX GTF3AP4
HMGB1P26 HSPD1P11 LEKR1 LHFPL1 LINC00343 LINC02089 LOC101929021 LOC101929229 LOC647323 LRRTM4 MAT2B MIPEP MIR1302-1 MIR548F1 MTRNR2L5 MYCN NCOA2 NEK11 NEUROG3 OR7H2P PCDHGA1 PTPN11 RAD23BP3 RPL29P27 RPS15P6
RPS2P48 SCHLAP1 SIGLEC6 SPARCL1 SUCLA2P2 TANC1 ZNF385D

Gene list: Carotid Arteries
